Organism: Drosophila melanogaster
Source: FlyEnrichr library GO Biological Process 2018
Set type: genes annotated to a Gene Ontology biological process

Genes (30):
- Brca2 (BRCA2, DNA repair associated)
- mre11 (meiotic recombination 11)
- Ku80 (Ku80)
- CG3815 (uncharacterized protein)
- RPA1 (Replication protein A1)
- ms(3)K81 (male sterile (3) K81)
- cav (caravaggio)
- rad50 (rad50)
- HP6 (Heterochromatin protein 6)
- Hmr (Hybrid male rescue)
- Mt2 (Methyltransferase 2)
- EndoGI (Endonuclease G inhibitor)
- ver (verrocchio)
- Lhr (Lethal hybrid rescue)
- mus304 (mutagen-sensitive 304)
- Su(var)205 (Suppressor of variegation 205)
- Irbp (Inverted repeat-binding protein)
- mei-41 (meiotic 41)
- tea (telomere ends associated)
- ddbt (deadbeat)
- JIL-1 (JIL-1 kinase)
- Sse (Separase)
- Rif1 (Rap1 interacting factor 1)
- woc (without children)
- CG3436 (uncharacterized protein)
- Rtel1 (Regulator of telomere elongation helicase 1)
- tefu (telomere fusion)
- moi (modigliani)
- nbs (nbs)
- Nap1 (Nucleosome assembly protein 1)

Gene set: telomere maintenance (GO:0000723)
